microRNA set: GO0040014 regulation of multicellular organism growth
Species: Homo sapiens
Database: miEAA, miRWalk GO mature

microRNAs (62):
hsa-let-7a-5p, hsa-let-7b-5p, hsa-let-7d, hsa-let-7d-5p, hsa-let-7e-5p, hsa-miR-1-3p, hsa-miR-101-3p, hsa-miR-106a-5p, hsa-miR-106b-5p, hsa-miR-1226-3p, hsa-miR-1229-3p, hsa-miR-124-3p, hsa-miR-125b-5p, hsa-miR-1260b, hsa-miR-130a-3p, hsa-miR-130b-5p, hsa-miR-148b-3p, hsa-miR-149-5p, hsa-miR-155-5p, hsa-miR-15a-5p, hsa-miR-16-5p, hsa-miR-17-5p, hsa-miR-181a-5p, hsa-miR-183-5p, hsa-miR-186-5p,
hsa-miR-193b-3p, hsa-miR-196a-5p, hsa-miR-197-3p, hsa-miR-19b-1-5p, hsa-miR-20a-5p, hsa-miR-20b-5p, hsa-miR-21-5p, hsa-miR-218-5p, hsa-miR-221-3p, hsa-miR-222-3p, hsa-miR-23a-3p, hsa-miR-23b-3p, hsa-miR-26b-5p, hsa-miR-27a-3p, hsa-miR-30e-5p, hsa-miR-31-3p, hsa-miR-320a-3p, hsa-miR-324-3p, hsa-miR-328-3p, hsa-miR-335-5p, hsa-miR-337-3p, hsa-miR-3620-3p, hsa-miR-377-3p, hsa-miR-378a-3p, hsa-miR-423-3p,
hsa-miR-423-5p, hsa-miR-454-5p, hsa-miR-484, hsa-miR-489-3p, hsa-miR-500a-5p, hsa-miR-520c-3p, hsa-miR-532-3p, hsa-miR-7-5p, hsa-miR-744-5p, hsa-miR-92a-3p, hsa-miR-93-3p, hsa-miR-93-5p
